Organism: Xenopus tropicalis
Source: Alliance of Genome Resources disease annotations
Evidence codes: IEA electronic annotation

Associated genes (5):
- mhc2-dab (major histocompatibility complex, class II, DA beta): implicated via orthology, IEA based on HLA-DRB1 (Hsa), HLA-DRB5 (Hsa)
- ifng (interferon gamma): marker via orthology, IEA based on IFNG (Hsa)
- dmbt1l (deleted in malignant brain tumors 1 protein like): marker via orthology, IEA based on CD163 (Hsa)
- alb (albumin): marker via orthology, IEA based on ALB (Hsa)
- itgb3 (integrin subunit beta 3): marker via orthology, IEA based on ITGB3 (Hsa)

Further genes annotated to more specific terms (1):
- foxp3 (forkhead box P3)

Disease: Hantavirus hemorrhagic fever with renal syndrome
A viral infectious disease that is a hemorrhagic fever, located in kidney, has material basis in Orthohantavirus dobravaense, Orthohantavirus hantanense, Orthohantavirus puumalaense, or Orthohantavirus seoulense, which are carried and transmitted by rodents. The infection has symptom headache, has symptom fever, has symptom muscle pains, has symptom facial flush, has symptom petechiae, has symptom proteinuria, and has symptom renal failure.
Identifier: DOID:11266
Synonyms: epidemic hemorrhagic fever; hemorrhagic fever renal syndrome; hemorrhagic fever with renal syndrome; hemorrhagic nephroso nephritis; hemorrhagic nephrosonephritis; HFRS
Parent terms: is a syndrome; is a kidney disease; is a Viral Hemorrhagic Fevers; is a Hantavirus Infections
Child terms with annotated genes: Korean hemorrhagic fever (1)
